Organism: Xenopus tropicalis
Source: Alliance of Genome Resources disease annotations
Evidence codes: IEA electronic annotation

Associated genes (1):
- lpar6 (lysophosphatidic acid receptor 6): implicated via orthology, IEA based on LPAR6 (Hsa)

Disease: hypotrichosis 8
A hypotrichosis has material basis in a autosomal recessive mutation of the LPAR6 gene on chromosome 13q14.2.
Identifier: DOID:0110705
Synonyms: HYPT8; LAH3; localized hypotrichosis, autosomal recessive 3; LPAR6-RELATED DISORDER
Parent terms: is a autosomal recessive disease; is a hypotrichosis
